Organism: Homo sapiens
Source: Harmonizome dataset CCLE Cell Line Gene CNV Profiles
Set type: cell line
Association: gene-cell line associations by copy number variation of gene across cell lines
Measurement: copy number variation by microarray

High copy number (6):
FKBP9, CLEC18C, MOGAT1, CNTN4-AS2, CNTN4, ADAMTSL3

Low copy number (59):
BGN CCDC159 CCNQ DUSP9 SLC6A8 PNCK BCAP31 ABCD1 NUTM2A-AS1 SNX8 SKIL HERC2P10 ATP2B3 OR2G6 OR2T29 YEATS2 BZW2 ZBTB38 LOC340357 FEM1A CFHR3 BABAM2 JRK ADAM6 UBE2Q2P2
EML6 OR2T5 FAM110B ZNF280A ZNF280B CLDN14 LOC648691 PRAME GGTLC2 POM121L1P LOC392196 ZNF705D TAFA4 ANK1 MARCHF11 ANKRD36 DNM1P41 GOLGA6L5P USP17L7 USP17L2 FAM66D OR2T2 DEFB130A LOC100133267 LOC642361
CFHR1 BMS1P20 OR2T3 CD300C MMP23B SLC35E2B MIR650 VPREB1 MMP23A

Gene list: BDCM
